Organism: Homo sapiens
Source: DSigDB
Evidence: approved drug, PubChem bioassay activity

Targets (2):
- NFE2L2 (NFE2 like bZIP transcription factor 2): Ratio Potency (uM) 21.13 uM
- SLC15A2 (solute carrier family 15 member 2): Ki 3.0 uM

Compound: cefadroxil
